Organism: Homo sapiens
Source: Harmonizome dataset HPO Gene-Disease Associations
Set type: phenotype
Association: gene-phenotype associations by mapping disease genes to disease phenotypes
Measurement: association by data aggregation

Genes (12):
- ATP5F1E (ATP synthase F1 subunit epsilon)
- BOLA3 (bolA family member 3)
- DGUOK (deoxyguanosine kinase)
- EARS2 (glutamyl-tRNA synthetase 2, mitochondrial)
- GFER (growth factor, augmenter of liver regeneration)
- ISCU (iron-sulfur cluster assembly enzyme)
- NFU1 (NFU1 iron-sulfur cluster scaffold)
- SDHA (succinate dehydrogenase complex flavoprotein subunit A)
- SDHAF1 (succinate dehydrogenase complex assembly factor 1)
- SUCLA2 (succinate-CoA ligase ADP-forming subunit beta)
- TK2 (thymidine kinase 2)
- TSFM (Ts translation elongation factor, mitochondrial)

Gene set: abnormal activity of mitochondrial respiratory chain
An increased or decreased activity of the mitochondrial respiratory chain. (Human Phenotype Ontology, HP_0011922)
Link: http://compbio.charite.de/hpoweb/showterm?id=HP:0011922
